Transcription factor: MXD3 (MAX dimerization protein 3)
Species: Homo sapiens
Database: ChEA3 tissue library, urinary
Content: genes co-expressed with the factor in samples of this tissue

Co-expressed genes (300):
HOXC9, BGLAP, ARHGAP33, CHTF18, GNB3, CEP131, B4GALNT4, SSBP4, ADM5, CDH24, C1QTNF4, HOXC6, DCAF15, HOXC8, UBXN11, MEF2B, SRRT, CNTROB, SCNN1D, HOXC5, PTOV1, CLASRP, THOC6, CENPT, AKAP8L,
C20orf96, SHISA8, MAGED4B, SMARCA4, IZUMO4, PPP2R3B, TRPM5, AP4M1, PNKP, PCBP4, UBE2I, PABPN1, HOXD9, MIIP, AGER, C1orf159, MUTYH, PCED1A, CDK11B, CEP164, SCX, CCDC74B, H2BW2, TMEM39B, KMT5C,
COL9A2, RCE1, PLPPR3, COL13A1, REC8, PRRT2, MVB12A, CDK11A, BRAT1, TTF1, MAMSTR, UBALD1, NSUN5P2, MMP23B, MIB2, CBX8, ATAT1, MPP3, LPAR2, CITED1, ATG4B, FBN3, DMRT3, SAMD11, SIX5,
ANKRD13B, ATXN7L2, DMPK, BRSK1, GTF2IRD1, CCDC154, MDK, RANBP3, MAP2K7, HOXD10, HMG20B, PIANP, TROAP, YJEFN3, DPYSL4, NLGN2, BRICD5, EGFL8, KCNN1, DXO, RP11-261B23.2, HOXC4, HOXA4, RRP7BP, RHOT2,
HOXB5, ANO8, HEXD, DNM1, GIGYF1, CPSF1, HOXD11, HOXA5, FGF17, CTXN1, USP42, TJAP1, KIF22, GGA1, ZSCAN1, DPH7, RP13-608F4.5, TRMT1, RP11-631M6.2, SRF, DISP3, RHPN1, C1orf35, TRDN, PI4KAP2,
ADGRL1, C2CD4C, PIAS4, UNCX, COL2A1, AC243687.1, AL513523.1, AL513523.2, CORO6, UPF3B, UNK, LY6H, RFX1, MEX3A, RPS26P11, RHBDD3, HOXA3, LIG1, SHD, FO538757.1, RP13-395E19.4, TMEM259, FAM156B, DBN1, PLA2G4B,
RP11-213G2.5, COL9A1, RP11-579O24.1, PIDD1, RP11-261B23.1, AC093838.4, EBF4, SLIT1, CTB-50L17.10, RP11-831F12.3, GPR173, ULK1, CTC-563A5.4, CTC-281F24.5, SOBP, ACD, RAD9A, SARS2, HOXA2, MRPS21P7, RBM10, FGD1, ECEL1, XRCC1, ANKRD11,
DHPS, PAFAH1B3, CSNK1G2, ADAMTS13, CACNB1, MEIS3, H1-10, LUC7L3, PLEKHG2, UCKL1, FUS, WASHC1, SF3A2, PRSS50, SIX2, EVL, SPSB3, ELAVL4, MUS81, MTG1, PAX2, FANCG, ACAP3, PTMS, MTA1,
MSI1, GBA1LP, C1QTNF12, KLHL17, STX10, YJU2B, MATCAP1, DDX56, LSM7, GAPDHP66, NRM, CYTH2, CCDC74A, RP11-1084A12.1, CDK10, WASH3P, CHRNA7, NKAIN3, EFNA4, IGF2BP2, ILF3, OR51A7, WASH7P, PRR36, TCF25,
CRTC1, ZBTB17, NCAPH2, HOXC11, CNTFR, EYA1, ELOBP4, MED25, COL11A2, ZNF517, RP11-33E24.3, NR2F1, EHMT2, THOP1, CCDC136, BCL2L12, TEDC1, OSGEP, SNRNP70, LYPD1, GABBR1, SAFB, APBA2, CTD-2521M24.13, SIVA1,
MTATP6P27, SART1, ZNF692, PDCD7, TELO2, NNAT, RP11-129O7.2, DMWD, GOLGA2P7, STK25, MFAP2, TNFRSF25, SHC2, TGIF2, NPIPA7, SUGP1, TRIM28, SPOUT1, RP11-231C14.4, QTRT1, CTD-2369P2.12, LRCH4, SMARCD3, ATN1, CCHCR1,
SOX12, PRELID3A, PI4KAP1, PBX4, SPPL2B, AUP1, ARHGAP39, NELFCD, TIMM44, EIF3G, IRF3, TCF3, SAMD1, NUP58P1, TSC2, RP11-793H13.10, TMEM240, OR52R1, INAFM1, ADCK5, SGSM3, ROR2, LRRC56, PRKRIP1, LIMD2
